Organism: Schizosaccharomyces pombe
Source: PomBase single-locus phenotype annotations

Genes whose perturbation gives this phenotype (5):
- myp2 (Myo3-like myosin II heavy chain myp2): myp2+ (wild_type, Overexpression, microscopy) PMID:9459302
- cnb1 (calcineurin regulatory subunit B): cnb1delta (deletion, microscopy) PMID:23956092
- cdr2 (serine/threonine protein kinase Cdr2): cdr2delta (deletion, microscopy) PMID:19427212
- mid1 (anillin-related medial ring protein Mid1): mid1-delta50-100delta450-506 (partial_amino_acid_deletion, Not assayed or wild type, microscopy) PMID:21376600; mid1-delta100-150 (partial_amino_acid_deletion, Not assayed or wild type, microscopy) PMID:21376600; mid1-delta200-250 (partial_amino_acid_deletion, Not assayed or wild type, microscopy) PMID:21376600; 15 more
- rpn12 (proteasome regulatory particle lid subunit RPN12): mts3-1 (unknown, Not assayed or wild type, microscopy) PMID:8621436

Further genes annotated to more specific terms (154):
acp1, acp2, act1, adf1, ags1, ain1, alg6, alp11, alp14, amo1, arc1, ark1, arp2, art1, ase1, asp1, atb2, avt3, bgs1, bgs3, bgs4, cbf11, cdc12, cdc15, cdc16,
cdc3, cdc4, clc1, clp1, crm1, csc1, ctu1, cut6, cut9, cwf15, cwg2, did4, dre4, duc1, efm2, efr3, elp4, erg25, exg2, fab1, fas2, fim1, fkh2, fta4, gef1,
gef2, ghs2, gpi1, grn1, gtb1, hif2, hos2, imp2, its3, kap109, kap95, kgd1, kin1, klp5, lkh1, lsg1, lsk1, mal3, med18, med31, med8, meu29, mgr2, mpg1, mrp1,
mss116, mto1, mto2, myo1, myo2, mzt1, nda3, noc3, nod1, nup146, nup189, nup211, ogm1, ogm4, opy1, par1, pch1, pik3, pkd2, plo1, pmk1, pmp1, pmr1, pog1, pom1,
ppa2, ppb1, ppc89, ptc1, pxa1, pxl1, rga2, rga7, rho1, rho2, ria1, rlc1, rng10, rng2, rng8, rng9, rpl3702, rsc58, rsp1, rtn1, sbg1, scd1, scw1, sds23, sec3,
sid1, sin1, skb15, smi1, SPOM_SPAC607.02C, SPOM_SPBC3H7.05C, spt8, sst4, sst6, swc2, swr1, tbf1, tea1, tea2, tea3, tea4, tip1, tor1, tts1, twf1, ubc11, vps25, vps32, vps4, vps71,
wip1, ync13, yop1, ypa2

Phenotype: abnormal septum during vegetative growth
A physical cellular phenotype observed in the vegetative growth phase of the life cycle in which the position or morphology of all or part of the septum is abnormal.
Identifier: FYPO:0002455
Synonyms: abnormal septum physical object quality during vegetative growth
Parent terms: is a abnormal subcellular component during vegetative growth; is a abnormal septum
Child terms with annotated genes: mislocalized septum during vegetative growth (68); misoriented septum during vegetative growth (38); abnormal septum morphology during vegetative growth (90); viable curved vegetative cell with abnormal septum (2); inviable elongated vegetative cell with abnormal septum (9); secondary cell septum absent from cell during vegetative growth (1)
